protein serine/threonine phosphatase complex
Xenopus tropicalis, Gene Ontology annotations

A complex, normally consisting of a catalytic and a regulatory subunit, which catalyzes the removal of a phosphate group from a serine or threonine residue of a protein.

Identifier: GO:0008287
Parent terms: is a phosphatase complex
Child terms with annotated genes: protein phosphatase type 2A complex (12); protein phosphatase type 1 complex (14); calcineurin complex (4); protein phosphatase 4 complex (3); Nem1-Spo7 phosphatase complex (2)
Aspect: cellular component
Evidence codes: IBA biological aspect of ancestor

Genes annotated directly (1):
- ppp4r4 (protein phosphatase 4, regulatory subunit 4): part of, IBA

Further genes annotated to more specific terms (35):
- ppp4r2 (protein phosphatase 4 regulatory subunit 2)
- ppp2r5c (protein phosphatase 2 regulatory subunit B', gamma)
- ppp1r3e (protein phosphatase 1 regulatory subunit 3E)
- ppp2r5e (protein phosphatase 2 regulatory subunit B', epsilon)
- ppp1r3g (protein phosphatase 1 regulatory subunit 3G)
- ppp1r3c (protein phosphatase 1, regulatory (inhibitor) subunit 3C gene 1)
- ppp1r3b (protein phosphatase 1 regulatory subunit 3B)
- ppp1r10 (protein phosphatase 1 regulatory subunit 10)
- ctdnep1 (CTD nuclear envelope phosphatase 1)
- ppp3r1 (protein phosphatase 3 regulatory subunit B, alpha)
- ppp2r5a (protein phosphatase 2 regulatory subunit B', alpha)
- wdr82 (WD repeat domain 82)
- ppp1r3a (protein phosphatase 1 regulatory subunit 3A)
- ppp4r3a (protein phosphatase 4 regulatory subunit 3A)
- tox4 (TOX high mobility group box family member 4)
- ppp1cb (protein phosphatase 1, catalytic subunit, beta isozyme)
- ppp3cc (protein phosphatase 3, catalytic subunit, gamma isozyme)
- ppp1r15b (protein phosphatase 1 regulatory subunit 15B)
- cnep1r1 (CTD nuclear envelope phosphatase 1 regulatory subunit 1)
- ppp1r3d (protein phosphatase 1 regulatory subunit 3D)
- ppp1r3c.2 (protein phosphatase 1 regulatory subunit 3C gene 2)
- ppp2r1a (protein phosphatase 2 regulatory subunit A, alpha)
- ppp4r3b (protein phosphatase 4 regulatory subunit 3B)
- ppp2r5b (protein phosphatase 2 regulatory subunit B', beta)
- ppp2r2a (protein phosphatase 2 regulatory subunit B, alpha)
- ppp2r1b (protein phosphatase 2 regulatory subunit A, beta)
- LOC100489802 (protein phosphatase 1 regulatory subunit 15A)
- ppp2r2d (protein phosphatase 2 regulatory subunit B, delta)
- LOC100486900 (protein phosphatase 1 regulatory subunit 3D)
- ptpa (protein phosphatase 2 phosphatase activator)
- ppp2r3a (protein phosphatase 2 regulatory subunit B''alpha)
- ppp3ca (protein phosphatase 3, catalytic subunit, alpha isozyme)
- ppp3cb (protein phosphatase 3, catalytic subunit, beta isozyme)
- ppp2r2c (protein phosphatase 2 regulatory subunit B, gamma)
- ppp2r2b (protein phosphatase 2 regulatory subunit B, beta)
